Compound: quinidine
Species: Homo sapiens
Database: DrugCentral

Targets (20):
- ABCB1 (ATP binding cassette subfamily B member 1): pKi 5.59; transporter
- BCHE (butyrylcholinesterase): pIC50 5.91; enzyme
- CHRM2 (cholinergic receptor muscarinic 2): pKi 8.125; gpcr
- CYP2D6 (cytochrome P450 family 2 subfamily D member 6 (gene/pseudogene)): inhibitor; mechanism of action; pKi 7.921; enzyme
- HCN4 (hyperpolarization activated cyclic nucleotide gated potassium channel 4): pIC50 4.106; ion channel
- KCNA5 (potassium voltage-gated channel subfamily A member 5): blocker; pKd 5.2; ion channel
- KCNA7 (potassium voltage-gated channel subfamily A member 7): blocker; pKd 4.8; ion channel
- KCNH1 (potassium voltage-gated channel subfamily H member 1): blocker; pIC50 5.8; ion channel
- KCNH2 (potassium voltage-gated channel subfamily H member 2): pIC50 6.49; ion channel
- SCN1A (sodium voltage-gated channel alpha subunit 1): blocker; mechanism of action; pIC50 5.49; ion channel
- SCN1B (sodium voltage-gated channel beta subunit 1): ion channel
- SCN2A (sodium voltage-gated channel alpha subunit 2): blocker; mechanism of action; pIC50 5.49; ion channel
- SCN2B (sodium voltage-gated channel beta subunit 2): ion channel
- SCN3A (sodium voltage-gated channel alpha subunit 3): blocker; mechanism of action; pIC50 5.49; ion channel
- SCN3B (sodium voltage-gated channel beta subunit 3): ion channel
- SCN4B (sodium voltage-gated channel beta subunit 4): ion channel
- SCN5A (sodium voltage-gated channel alpha subunit 5): blocker; mechanism of action; pIC50 5.16; ion channel
- SLC22A2 (solute carrier family 22 member 2): pIC50 4.061; transporter
- SLC29A4 (solute carrier family 29 member 4): inhibitor; pKi 4.6; transporter
- SLC47A1 (solute carrier family 47 member 1): pIC50 4.95; transporter
